nuclear steroid receptor activity
Gallus gallus, Gene Ontology annotations

A nuclear receptor activity regulated by steroid binding and modulating the transcription of specific gene sets transcribed by RNA polymerase II.

Identifier: GO:0003707
Parent terms: is a nuclear receptor activity
Child terms with annotated genes: nuclear glucocorticoid receptor activity (1); nuclear estrogen receptor activity (4)
Aspect: molecular function
Evidence codes: IBA biological aspect of ancestor; IEA electronic annotation

Genes annotated directly (2):
- PAQR7 (progestin and adipoQ receptor family member 7): enables, IBA
- PAQR8 (progestin and adipoQ receptor family member 8): enables, IBA

Genes annotated directly: enables, IEA (12):
RXRG, PGR, HNF4beta, AR, ESR2, ESRRG, LOC419080, ESRRB, ABHD2, PPARA, RXRA, ESR1

Further genes annotated to more specific terms (3):
PDE3A, NR3C1, GPER1
